GO term: L-tryptophan biosynthetic process
Species: Candida tropicalis MYA-3404
Database: Gene Ontology annotations
Description: The chemical reactions and pathways resulting in the formation of L-tryptophan, the chiral amino acid 2-amino-3-(1H-indol-3-yl)propanoic acid; L-tryptophan is synthesized from chorismate via anthranilate.
Identifier: GO:0000162
Synonyms: aromatic amino acid family biosynthetic process, anthranilate pathway; L-tryptophan anabolism; L-tryptophan biosynthesis; tryptophan formation
Parent terms: is a aromatic amino acid biosynthetic process; is a indolalkylamine biosynthetic process; is a erythrose 4-phosphate/phosphoenolpyruvate family amino acid biosynthetic process
Aspect: biological process
Evidence codes: IEA electronic annotation

Genes annotated directly (2):
- TRP1 (phosphoribosylanthranilate isomerase): acts upstream of or within, IEA
- TRP2 (anthranilate synthase): acts upstream of or within, IEA
